Phenotype: chlamydospore formation: absent
Species: Candida albicans SC5314
Database: Candida Genome Database phenotype annotations
Description: Formation of chlamydospores, which are large, asexual, one-celled spores with a thickened, refractile cell wall that are borne on the ends of suspensor cells attached to hyphae or pseudohyphae.

Genes whose perturbation gives this phenotype (12):
- BIG1 (Big1p): null, homozygous diploid, classical genetics PMID:16552067
- BMH1 (14-3-3 family protein): null, heterozygous diploid, classical genetics PMID:15184577
- DIT2 (putative cytochrome): null, homozygous diploid, classical genetics PMID:18663031
- EFG1 (KilA-N domain-containing central transcriptional regulator EFG1): null, homozygous diploid, classical genetics, phenotype is observed for the null,T206A, and T206E mutants PMID:10496941
- GOA1 (Goa1p): null, homozygous diploid, classical genetics PMID:19717740
- HOG1 (mitogen-activated protein kinase): null, homozygous diploid, classical genetics PMID:16467475; null, homozygous diploid, classical genetics PMID:12684384
- ISW2 (DNA translocase): null, homozygous diploid, systematic mutation set PMID:14663094
- OLE1 (stearoyl-CoA 9-desaturase): repressible, heterozygous diploid, classical genetics PMID:15184585
- PEP7 (Pep7p): null, homozygous diploid, classical genetics, solid or liquid media PMID:17005990
- SCH9 (serine/threonine protein kinase): null, homozygous diploid, systematic mutation set PMID:14663094
- SUV3 (ATP-dependent RNA helicase): null, homozygous diploid, systematic mutation set PMID:14663094
- VPS11 (tethering complex subunit): null, homozygous diploid, classical genetics PMID:16215175
